Disease: peri-implantitis
Species: Homo sapiens
Database: Alliance of Genome Resources disease annotations
Description: A peri-implant disease characterized by inflammation in the peri-implant mucosa and progressive loss of supporting bone.
Identifier: DOID:0070770
Synonyms: periimplantitis
Parent terms: is a peri-implant disease
Evidence codes: IAGP association of genotype and phenotype; IEP expression pattern

Associated genes (3):
- CCR2 (C-C motif chemokine receptor 2): marker, IEP PMID:20059422
- BRINP3 (BMP/retinoic acid inducible neural specific 3): implicated, IAGP PMID:25887438
- CCL2 (C-C motif chemokine ligand 2): marker, IEP PMID:20059422
